cardiac event
Homo sapiens, DisGeNET, all sources

UMLS: C0741923
Class: Disease or Syndrome

Score 0.1 to 0.3 (2):
- KCNH2 (potassium voltage-gated channel subfamily H member 2)
- KCNQ1 (potassium voltage-gated channel subfamily Q member 1)

Score below 0.1, mostly text-mined (80):
SCN5A CYP2C19 PON1 CAD ERBB2 GCG TNNI3 AGER AVP CA2 SLC25A20 ACE IGFBP4 MMP9 MTHFR SERPINA5 SLC5A2 TTN SELENBP1 NOS1AP SERPINA3 ADRA2B ARSA BCL2A1 CP
CRP DMD EDN1 ETV3 GLP1R HMGB2 HMOX1 IL6 IL11 KNG1 LCN2 LDLR LEP LMNA MAOA NR3C2 MME MMP2 MMP3 SERPINE1 PLA2G4A PLAU PLG PRD PTX3
PVR MOK RARRES2 REN RYR2 SCD CCL2 CCL5 SHBG ADAM17 TLR4 TTR VEGFA APOL1 IL32 GDF15 TBPL1 BAG3 CCS HDL3 CCHCR1 RETN ACE2 P2RY12 EHMT1
PCSK9 MALAT1 MIR146A MIAT ZGLP1
